# MP_ABNORMAL_VASCULOGENESIS

Organism: Mus musculus
Source: MSigDB 2026.2.Mm, Mammalian Phenotype Ontology

aberrant process of the initial establishment of the vascular network

Members (53):
- Paxip1 (PAX interacting (with transcription-activation domain) protein 1)
- Fn1 (fibronectin 1)
- Unc5b (unc-5 netrin receptor B)
- Pofut1 (protein O-fucosyltransferase 1)
- Enpp2 (ectonucleotide pyrophosphatase/phosphodiesterase 2)
- Ttn (titin)
- Hsd17b7 (hydroxysteroid (17-beta) dehydrogenase 7)
- Creld1 (cysteine-rich with EGF-like domains 1)
- Kdr (kinase insert domain protein receptor)
- Pbx1 (pre B cell leukemia homeobox 1)
- Foxo1 (forkhead box O1)
- Cxcr4 (C-X-C motif chemokine receptor 4)
- Fes (Fes proto-oncogene, tyrosine kinase)
- Shh (sonic hedgehog signaling molecule)
- Memo1 (mediator of cell motility 1)
- Hdac7 (histone deacetylase 7)
- Fbxw7 (F-box and WD-40 domain protein 7)
- Pnpla6 (patatin-like phospholipase domain containing 6)
- Abi1 (abl interactor 1)
- Krt1 (keratin 1)
- Ptprb (protein tyrosine phosphatase receptor type B)
- Dock1 (dedicator of cytokinesis 1)
- Capns1 (calpain, small subunit 1)
- Qki (quaking, KH domain containing RNA binding)
- Cd44 (CD44 antigen)
- Notch1 (notch 1)
- Rad23b (RAD23 homolog B, nucleotide excision repair protein)
- Stk11 (serine/threonine kinase 11)
- Myl7 (myosin, light polypeptide 7, regulatory)
- Smad5 (SMAD family member 5)
- Pdpk1 (3-phosphoinositide dependent protein kinase 1)
- Rapgef2 (Rap guanine nucleotide exchange factor (GEF) 2)
- Pdcd10 (programmed cell death 10)
- Hhex (hematopoietically expressed homeobox)
- Cdh5 (cadherin 5)
- Raf1 (Raf1 proto-oncogene, serine/threonine kinase)
- Tra2b (transformer 2 beta)
- Tdg (thymine DNA glycosylase)
- Tomm7 (translocase of outer mitochondrial membrane 7)
- Mb (myoglobin)
- Ep300 (E1A binding protein p300)
- Parl (presenilin associated, rhomboid-like)
- Agtr2 (angiotensin II receptor, type 2)
- Ccm2 (cerebral cavernous malformation 2)
- Piezo1 (piezo-type mechanosensitive ion channel component 1)
- Rxra (retinoid X receptor alpha)
- Tgfbr3 (transforming growth factor, beta receptor III)
- Myc (Myc proto-oncogene, bHLH transcription factor)
- Ovol2 (ovo like zinc finger 2)
- Crebbp (CREB binding protein)
- Plpp3 (phospholipid phosphatase 3)
- Ramp2 (receptor (calcitonin) activity modifying protein 2)
- Plcg1 (phospholipase C, gamma 1)

Exact source: MP:0001622
